# citric acid

Organism: Homo sapiens
Source: DSigDB
Evidence: approved drug, PubChem bioassay activity

Targets (6):
- ABHD5 (abhydrolase domain containing 5, lysophosphatidic acid acyltransferase): IC50 3.545 uM; IC50 5.632 uM
- ALDH1A1 (aldehyde dehydrogenase 1 family member A1): Potency 12.5893 uM
- HNF4A (hepatocyte nuclear factor 4 alpha)
- NFE2L2 (NFE2 like bZIP transcription factor 2): Potency 54.4827 uM
- PLIN1 (perilipin 1): IC50 3.708 uM
- PLIN5 (perilipin 5): IC50 3.545 uM; IC50 5.632 uM
